Disease: dentin dysplasia type IC
Species: Rattus norvegicus
Database: Rat Genome Database disease ontology annotations
Description: A dentin dysplasia characterized by tooth crowns that are normal in morphology, form, and color and roots that are short, blunt, and malformed, resulting in severe tooth hypermobility starting in late childhood followed by spontaneous tooth loss around 20 years of age, that has material basis in heterozygous mutation in the SSUH2 gene on chromosome 3p25.
Identifier: DOID:0070706
Synonyms: DENTIN DYSPLASIA, TYPE IC
Parent terms: is a autosomal dominant disease; is a dentin dysplasia
Evidence codes: ISO sequence orthology

Genes annotated directly (1):
- Ssuh2 (ssu-2 homolog): ISO from ClinVar; ISO from OMIM
